caenorhabditis
Homo sapiens, Harmonizome dataset GeneRIF Biological Term Annotations

Set type: biological term
Association: gene-biological term associations from literature-supported statements describing functions of genes
Measurement: association by literature curation

Genes (33):
CCNT1, CHRNA7, CLN6, CYGB, DUOX1, EGLN2, GRIA1, HDAC4, HIP1R, INS, INSR, LRRK2, MAPT, MCOLN1, NAV1, NGB, NPC1, NPC1L1, NPHP4, PPIA, PSMD11, SEL1L, SLC15A1, SMG5, SMG7,
SNCA, SOD1, STON2, SUN1, TARDBP, UNC5C, UPF1, ZMYND11
